Gene set: Pineal Gland Neoplasm
Species: Homo sapiens
Database: Harmonizome dataset DisGeNET Gene-Disease Associations
Link: https://www.disgenet.org/browser/0/1/0/C0031941
Set type: disease
Association: gene-disease associations curated from genetic association studies
Measurement: genetic association by data aggregation from genome-wide association and other genetic association studies

Genes (25):
- APC2 (APC regulator of Wnt signaling pathway 2)
- ASMT (acetylserotonin O-methyltransferase)
- ATRX (ATRX chromatin remodeler)
- BRAF (B-Raf proto-oncogene, serine/threonine kinase)
- CD24 (CD24 molecule)
- CDK2 (cyclin dependent kinase 2)
- CHGA (chromogranin A)
- CHM (CHM Rab escort protein)
- CRX (cone-rod homeobox)
- EGF (epidermal growth factor)
- ENO2 (enolase 2)
- FGFR1 (fibroblast growth factor receptor 1)
- FOXJ1 (forkhead box J1)
- HOXD13 (homeobox D13)
- MAPT (microtubule associated protein tau)
- NKX2-1 (NK2 homeobox 1)
- NPEPPS (aminopeptidase puromycin sensitive)
- PRAME (PRAME nuclear receptor transcriptional regulator)
- PTPRS (protein tyrosine phosphatase receptor type S)
- RB1 (RB transcriptional corepressor 1)
- RHO (rhodopsin)
- SAG (S-antigen visual arrestin)
- SST (somatostatin)
- SYP (synaptophysin)
- TP53 (tumor protein p53)
